# anterior segment dysgenesis 4

Organism: Danio rerio
Source: Alliance of Genome Resources disease annotations
Evidence codes: IEA electronic annotation

An anterior segment dysgenesis that has material basis in heterozygous mutation in the PITX2 gene on chromosome 4q25.

Associated genes (1):
- pitx2 (paired-like homeodomain 2): implicated via orthology, IEA based on PITX2 (Hsa)

Identifier: DOID:0080609
Synonyms: ASGD4; IHGA; IRID 2; IRID2; iridogoniodysgenesis type 2; iris hypoplasia with early onset glaucoma, autosomal dominant
Parent terms: is a autosomal dominant disease; is a anterior segment dysgenesis; is a glaucoma; is a Tooth Abnormalities
